Organism: Homo sapiens
Source: Harmonizome dataset Pathway Commons Protein-Protein Interactions
Set type: interacting protein
Association: protein-protein associations from low-throughput or high-throughput protein-protein interaction data
Measurement: association by data aggregation

Genes (107):
AGER, ARAP1, ARHGAP12, ARHGAP20, ASAP1, ASAP2, BCR, CBL, CBLB, CD2AP, CSK, CSRP1, CTTN, DIAPH1, DNM1, DNM2, DNM3, DOCK5, EGFR, EIF4A3, ELMO2, EPS15L1, ERRFI1, FASLG, FAU,
FGD6, FRS2, GAB1, GAB2, GAREM1, GAREM2, GIT1, GRB2, GRK5, HACD3, HGS, HNRNPL, HUNK, IGF2BP1, INPPL1, IRS1, IRS2, IRS4, KHDRBS1, KIRREL1, MAGOH, MAP4K3, MAP4K5, MYCBP, NCKAP1,
NISCH, NPM1, ODR4, PIK3AP1, PIK3C2B, PIK3CA, PIK3CB, PIK3R1, PIK3R2, PIK3R3, PLCG1, PPM1B, PPP1CA, PPP1CC, PPP5C, PSTPIP2, PTPN11, PTPN12, PTPN18, PTPRJ, RADIL, RBBP6, RNF115, SH2D5, SH3PXD2A,
SH3PXD2B, SHC1, SIRPA, SLAIN2, SLC25A13, SLC25A5, SLC25A6, SNX18, SOS1, SOS2, SPINDOC, STAMBP, SYNJ1, TAB1, TEC, TSG101, TTYH2, UBC, VAV3, WASL, WDR44, WDR6, WDR77, WIPF1, WIPF2,
WIPF3, YWHAB, YWHAE, YWHAG, YWHAH, YWHAQ, YWHAZ

Gene list: DOCK4
dedicator of cytokinesis 4. This gene is a member of the dedicator of cytokinesis (DOCK) family and encodes a protein with a DHR-1 (CZH-1) domain, a DHR-2 (CZH-2) domain and an SH3 domain. This membrane-associated, cytoplasmic protein functions as a guanine nucleotide exchange factor and is involved in regulation of adherens junctions between cells. Mutations in this gene have been associated with ovarian, prostate, glioma, and colorectal cancers. Alternatively spliced variants which encode different protein isoforms have been described, but only one has been fully characterized. [provided by RefSeq, Jul 2008] (NCBI Entrez Gene Database, 9732)
Link: http://www.ncbi.nlm.nih.gov/gene/9732
